ZNF76 (zinc finger protein 76)
Homo sapiens, ChEA3 tissue library, lung

Content: genes co-expressed with the factor in samples of this tissue

Co-expressed genes (300):
BCRP8 OR8G3 CNN2P11 EIF4A3P1 RP11-23A22.1 RP11-427G18.1 CYCSP4 ATG3P1 RP11-359P18.7 AL133244.1 RPS24P18 ZNF736P11Y OR8D1 RPS7P3 PYDC1 TRGVB RCN1P1 TXNP2 CH17-39B16.2 OR51V1 GCM2 RP11-22C11.1 RP4-655L22.4 PHKBP1 RP11-108N13.1
RP11-754I20.3 RP11-690G19.4 CTB-33G10.1 OR6Q1 RPL12P6 NOP56P1 WNT10A RP11-60C6.6 LRP5L H3-4 CTD-2282P23.1 OTC IL17B RIGI C20orf204 SPDYE1 STARD6 FYRD1 GSTO3P RP11-474L23.3 FRG2KP RP11-1042B17.1 DGKE SPDYE18 OR2AG2
CICP24 COX7A2P2 UNC93B5 SMURF1 CTD-3214H19.4 RPS3AP49 RP11-651P23.2 RP11-154D3.1 AC090154.1 AC073465.3 RPS27AP1 OR1AB1P CRK ZNF496 SPDYE15 SLCO6A1 PNPLA5 ADAM5 POTEM REST RNF41 HNRNPA1P8 AC136289.1 BRD7P2 RP11-307O1.1
KCNN2 MTCO3P39 RGN RP11-177B4.1 POU2F1 PPIAP32 DEUP1 RP11-141C7.5 ZNF707 RP11-534L20.4 AC010287.1 RPL27AP MTFP1 COPS6 RP11-488L18.4 RP11-760D2.13 CLUL1 CTD-2267D19.4 OSER1 SPDYE2 AMDHD2 PRR5 YWHAEP7 TRIM51BP TUBB8P6
RPS10P16 RP11-12M9.3 RELCH BCAS2 MPHOSPH9 RPL21P122 RPL7AP11 AC009120.8 NDE1P2 ARF5 RSBN1L CIROZ RPL9P18 MTATP8P2 COPS8P2 FAM178B RP11-289I10.2 TMPRSS7 NEURL1 AC074019.2 MPC2 IL10 SLC37A1 JMY RP11-793H13.10
TNFSF13 CCT6P2 CEP192 THPO RP11-589F5.4 FAR2P3 RP11-85G20.2 EIF5AP4 RPS17P2 TMEM160 AC008759.1 C2CD2 PLA2G4B C20orf144 PPIAP14 ZNF157 SPDYE21 TMEM108 LURAP1 OR10V3P AC023491.2 GAPDHP62 RP1-182O16.1 RP11-1016B18.1 C2orf80
PPM1D RP11-347J14.4 POM121L7P EPS15 RPL9P7 RP11-314A20.1 NDST3 WNT9B RP13-580B18.1 ETNPPL AL354828.2 ZNF366 SUPT20HL1 ATP13A1 PGAM1P5 TTLL10 RP11-339B9.1 RP11-396M11.1 AC013474.4 MTND4P30 AC104634.3 KLKP1 TPRXL XXBAC-BCX105G6.12 LRRC19
KAT2B EIF3EP2 DOC2A CTF1 RP11-421N8.1 RPL23AP87 RP11-164N20.2 CDH12 AFG3L1P AIRE AC004824.1 AC004824.2 AC079922.2 NYAP1 AC016708.2 FRMD1 FAM106A LPCAT4 TAF9B C1QTNF2 CPB1 PRMT9 RPS3AP44 CTD-2370N5.3 OTUD6A
RP11-36C20.1 GOLGA2P5 RPS2P48 LMNTD1 DIRAS2 ABHD1 AP000662.9 SYNGAP1 MROH8 SRRD AL365202.1 HAO2 CCNT1 PYGM MIA2 NOG SPAG4 MYCBPAP SDHAF4 GTSF1 CTC-575D19.1 NLRP12 ZCWPW2 FLAD1 BCL2L2-PABPN1
RP11-48B14.1 TRIM7 RP11-175B9.3 CTD-2547L16.3 CCDC157 TMEM175 SATB1 RP11-99A14.1 SLAMF1 PBOV1 CLEC17A AGMAT RP11-73B8.1 RPL21P134 CCDC60 ZNF135 NBEAP1 COPS8 ANKDD1A MUTYH PSMD10P2 GIPR EFHD1 RP11-30K9.1 BX255923.2
BPNT2 BOLL CLLU1 RABGEF1 CTD-2331H12.8 DHX35 AL353898.1 ATF6B SLC36A3 KCNE1 CEACAM21 UBE2I AIF1 TCERG1 SLC12A3 B3GALT1 AC004129.9 RNF166 PECR CERS4 LRRC56 CCDC142 RNF5P1 DNAJC5B CD22
YWHAQP5 CHEK2 MPP4 RP3-499B10.3 ZNF696 CTC-329H14.1 STPG1 GRAMD2A SLIT1 TMSB15B BOD1L1 AL353662.1 PLTP MEI4 ZNF345 PIWIL3 RP11-468E2.4 AC006445.6 JHY HSH2D HECW1 PANO1 KRT18P59 GAPDHP71 ACER1
